Relations of Homo sapiens BLVRA in curated interaction databases, through Pathway Commons

BLVRA interacts with ACTR2 (BioGRID) [PMID 35831314]; ACTR3 (BioGRID) [PMID 35831314]; AHCY (BioGRID) [PMID 35831314]; AIFM1 (IntAct/BioGRID) [PMID 29568061]; AKT1 (BioGRID) [PMID 27166089]; AKT1S1 (BIND) [PMID 16137620]; AKT2 (BioGRID) [PMID 27166089]; ANKRD39 (BioGRID) [PMID 33961781]; ARF5 (BioGRID) [PMID 26186194]; ARPC1B (BioGRID) [PMID 35831314]; ASIC5 (BioGRID) [PMID 33961781]; BAX (BIND) [PMID 16137620]; BBC3 (BIND) [PMID 16137620]; BLVRB (BIND) [PMID 16137620]; BRD4 (BioGRID) [PMID 32416067, 35271311]; C1orf174 (BioGRID) [PMID 33961781]; CARM1 (BioGRID) [PMID 35271311]; CD209 (BIND) [PMID 16137620]; CDC42EP5 (BIND) [PMID 16137620]; CFTR (IntAct) [PMID 29924966, 36012204]; CGAS (IntAct/BioGRID) [PMID 30833792]; CIART (BioGRID) [PMID 33961781]; CLCN7 (BioGRID) [PMID 35271311]; CLPP (BioGRID) [PMID 32628020]; CNOT3 (BIND) [PMID 16137620].
BLVRA interacts with COPS5 (BioGRID) [PMID 31950832]; CYTH2 (BIND) [PMID 16137620]; DDHD2 (IntAct/BioGRID) [PMID 26186194, 28514442, 33961781]; DNAJA2 (BioGRID) [PMID 35271311]; DNAJB1 (BioGRID) [PMID 35271311]; DNAJB6 (BioGRID) [PMID 33961781]; DNASE1L2 (IntAct/BioGRID) [PMID 28514442, 33961781]; DPP9 (BIND) [PMID 16137620]; DUSP1 (BioGRID) [PMID 27432908]; DUSP19 (BioGRID) [PMID 27432908]; EP300 (BioGRID) [PMID 30110629]; ERCC1 (BIND) [PMID 16137620]; ERCC2 (BIND) [PMID 16137620]; EZH1 (IntAct/BioGRID) [PMID 27705803]; EZH2 (BioGRID) [PMID 36517590]; FOSB (BIND) [PMID 16137620]; FUT3 (BIND) [PMID 16137620]; GDF15 (BIND) [PMID 16137620]; GIPC1 (BIND) [PMID 16137620]; GOT1 (BioGRID) [PMID 33961781]; GOT2 (IntAct) [PMID 15581622]; GPI (BIND) [PMID 16137620]; HSCB (IntAct/BioGRID) [PMID 28380382]; HSPA8 (BioGRID) [PMID 32687490]; ICAM1 (BIND) [PMID 16137620].
BLVRA interacts with IER2 (BIND) [PMID 16137620]; IL11 (BIND) [PMID 16137620]; INSR (BIND) [PMID 16137620]; JUNB (BIND) [PMID 16137620]; JUND (BIND) [PMID 16137620]; KCNJ14 (BIND) [PMID 16137620]; KLK3 (BIND) [PMID 16137620]; LENG1 (BIND) [PMID 16137620]; LENG8 (BIND) [PMID 16137620]; LENG9 (BIND) [PMID 16137620]; LIG1 (BIND) [PMID 16137620]; LMNB2 (BIND) [PMID 16137620]; LNX1 (IntAct/BioGRID) [PMID 25416956, 29892012, 31515488]; LRRK2 (IntAct) [PMID 31046837]; LTK (IntAct/BioGRID) [PMID 35384245]; MAP1LC3B (BioGRID) [PMID 33545068]; MAP2K1 (IntAct/DIP) [PMID 18463290]; MAPK1 (IntAct/DIP/BioGRID) [PMID 18463290, 35831314]; MAPK3 (IntAct/DIP) [PMID 18463290]; MARCHF5 (BioGRID) [PMID 32877691]; MYADM (BIND) [PMID 16137620]; MYC (BioGRID) [PMID 29467282]; MYLK4 (BioGRID) [PMID 33961781]; NDUFA3 (BIND) [PMID 16137620]; NHLRC2 (BioGRID) [PMID 30397336].
BLVRA interacts with NR2C2 (BioGRID) [PMID 30463901]; NR2F6 (BIND) [PMID 16137620]; NTRK1 (BioGRID) [PMID 25921289]; OAZ1 (BIND) [PMID 16137620]; OCIAD1 (BioGRID) [PMID 26186194]; OSBPL6 (IntAct/BioGRID) [PMID 26186194, 28514442, 33961781]; P2RY12 (IntAct/BioGRID) [PMID 28514442, 33961781]; PCYOX1 (IntAct/BioGRID) [PMID 26186194, 28514442, 33961781]; PDK1 (BioGRID) [PMID 27166089]; PGM3 (BioGRID) [PMID 35831314]; PHF13 (BioGRID) [PMID 33961781]; PIN1 (BIND) [PMID 16137620]; PLEKHA4 (BioGRID) [PMID 31091453]; PNKP (BIND) [PMID 16137620]; PRKCB (BioGRID) [PMID 17639074]; PRKCD (BioGRID) [PMID 35831314]; PRKCZ (BioGRID) [PMID 17639074]; PRKN (BioGRID) [PMID 35256949]; PRNP (IntAct/BioGRID) [PMID 29791485]; PSMC4 (BIND) [PMID 16137620]; QPCTL (BIND) [PMID 16137620]; RHOA (BioGRID) [PMID 31871319]; RHOF (BioGRID) [PMID 31871319]; RHOU (BioGRID) [PMID 31871319]; RHOV (BioGRID) [PMID 31871319].
BLVRA interacts with RNF26 (BioGRID) [PMID 32614325]; RPS9 (BIND) [PMID 16137620]; RRAGB (IntAct/BioGRID) [PMID 26186194, 28514442, 33961781]; RTN4IP1 (IntAct/BioGRID) [PMID 26186194, 28514442, 33961781]; SARS2 (BIND) [PMID 16137620]; SIGLEC12 (BIND) [PMID 16137620]; SLC25A21 (BioGRID) [PMID 33961781]; SNRPA (BIND) [PMID 16137620]; SNRPD2 (BIND) [PMID 16137620]; SNX5 (BioGRID) [PMID 26186194, 33961781]; SPTBN4 (BIND) [PMID 16137620]; STAU1 (BioGRID) [PMID 36232890]; TBC1D17 (BIND) [PMID 16137620]; TBX20 (IntAct/BioGRID) [PMID 26186194, 28514442, 33961781]; TBXA2R (BIND) [PMID 16137620]; TFPT (BIND) [PMID 16137620]; TGFB1 (BIND) [PMID 16137620]; THBS3 (IntAct/BioGRID) [PMID 26186194, 28514442, 33961781]; TIPARP (BioGRID) [PMID 35439318]; TLN1 (IntAct/BioGRID) [PMID 26186194, 28514442, 33961781]; TRIM25 (BioGRID) [PMID 29117863]; TRIM28 (BioGRID) [PMID 29955894]; TRIM67 (BioGRID) [PMID 36215168]; TSEN34 (BIND) [PMID 16137620]; TTYH1 (BIND) [PMID 16137620].
BLVRA interacts with TUBA1A (IntAct/BioGRID) [PMID 29568061]; TUBB8 (BioGRID) [PMID 33961781]; UBC (BioGRID) [PMID 27182664]; UVRAG (BioGRID) [PMID 35271311]; WDR53 (IntAct/BioGRID) [PMID 28514442, 33961781]; XAB2 (BIND) [PMID 16137620]; ZDHHC5 (IntAct) [PMID 31402609]; ZNF302 (BIND) [PMID 16137620]; ZNF610 (BIND) [PMID 16137620]; ZNF613 (BIND) [PMID 16137620]; ZNF880 (BIND) [PMID 16137620]; ZRANB1 (BioGRID) [PMID 35944360].
BLVRA is in a complex with MAPK1 (CORUM) [PMID 22065579]; PRKCD (CORUM) [PMID 22065579].